GRAP (Homo sapiens): relations recorded in MSigDB transcription factor motif sets

GRAP has its expression controlled by ETS2; FOXO4; LEF1; NR3C1; SRY.